papillomavirus
Homo sapiens, Harmonizome dataset GeneRIF Biological Term Annotations

Set type: biological term
Association: gene-biological term associations from literature-supported statements describing functions of genes
Measurement: association by literature curation

Genes (190):
CXCL12 TNFSF10 FOXP3 SIPA1L1 HLA-DRB1 USP1 MIR124-2 S100A10 HNRNPA1 CHUK DDX11 ARHGAP35 SIX1 EGF UBR4 MAGI3 RRM2B PSMB10 CADM1 TXN HLA-G KRAS IFNLR1 CTSB DFFB
MDM2 CD207 BCL2 TNPO1 CCHCR1 RPA1 MIR203A PLCE1 APOA4 NOTCH1 SFRP1 MIR145 APOBEC3H FABP5 NFX1 CSTF2T MAPK1 FHIT AIM2 SALL2 MAPKAPK2 ERBB2 ATM NR4A1 ANXA1
E2F1 FCGR3A NME1 KCNIP3 SIRT1 CDT1 GIPC1 UBE2I RAB7B IFNL1 CSNK2A1 TOPBP1 JAM3 KDM6A LIPC KAT5 PTGS2 TBX2 ING4 SP100 CTSL EZH2 TGFB1 HNRNPC ATR
MAPK3 ID1 USP12 TSG101 TP53 WDR48 PTBP1 CDK2 MIR34A NUTM1 ITGA6 TADA3 BRD4 IFNB1 TAF1 CFLAR CASZ1 TBX3 BRCA1 TLR2 UBE3A EEF1A1 CDC25A CAV1 XRCC3
CDK1 RBPJ DYNLT3 CUX1 MKI67 BMI1 TNF JUN DYNLT1 KRT14 BIRC5 NRIP1 APOBEC3A SP1 RAB9A SOCS1 CD151 FADD CXCL8 LCN2 SMARCB1 HLA-A SNX17 BCAP31 CDKN2A
MAPK14 SLC7A5 PML MTHFR SRSF1 DEK MBL2 CDKN1A CASP8 APOBEC3B EGFR S100P KPNA1 CDH1 AKR1C1 INSR GATA3 KPNA4 MEST UBR5 FOS CHD6 FBXO5 IPO5 ANXA2
SFRP2 TLR9 IL32 PLK1 PTK2 TNFRSF1A MAL MAGI1 MYC TP63 SDC1 CSF2 MMP2 IGF1R IRF1 IFNG DAPK1 TOP1 RBL2 SRPK1 SLPI GLI1 CCND1 SRSF9 TERT
CEBPB IGF2 SPRR3 SERPINB2 RB1 CCNB1 EIF2S1 EPB41L3 SFRP4 MAML1 FASLG RUBCNL CCNA2 XRCC1 PDCD1
